microRNA set: GNAS
Species: Homo sapiens
Database: miEAA, miRTarBase mature

microRNAs (64):
- hsa-let-7b-5p
- hsa-miR-106b-5p
- hsa-miR-1252-3p
- hsa-miR-125a-3p
- hsa-miR-1299
- hsa-miR-136-5p
- hsa-miR-142-3p
- hsa-miR-155-5p
- hsa-miR-17-5p
- hsa-miR-188-3p
- hsa-miR-18a-3p
- hsa-miR-18a-5p
- hsa-miR-18b-5p
- hsa-miR-199a-3p
- hsa-miR-199b-3p
- hsa-miR-203a-3p
- hsa-miR-205-5p
- hsa-miR-20a-5p
- hsa-miR-20b-5p
- hsa-miR-212-5p
- hsa-miR-218-5p
- hsa-miR-219b-5p
- hsa-miR-3129-5p
- hsa-miR-320a-3p
- hsa-miR-320b
- hsa-miR-324-3p
- hsa-miR-331-3p
- hsa-miR-3622b-5p
- hsa-miR-3664-3p
- hsa-miR-3665
- hsa-miR-376a-3p
- hsa-miR-376b-3p
- hsa-miR-377-5p
- hsa-miR-3978
- hsa-miR-425-3p
- hsa-miR-4274
- hsa-miR-4280
- hsa-miR-432-3p
- hsa-miR-432-5p
- hsa-miR-4433a-3p
- hsa-miR-4519
- hsa-miR-4540
- hsa-miR-4642
- hsa-miR-4735-3p
- hsa-miR-4768-3p
- hsa-miR-4782-5p
- hsa-miR-4793-5p
- hsa-miR-516b-5p
- hsa-miR-5196-3p
- hsa-miR-519d-3p
- hsa-miR-532-3p
- hsa-miR-5706
- hsa-miR-6073
- hsa-miR-6128
- hsa-miR-615-3p
- hsa-miR-6755-5p
- hsa-miR-6771-5p
- hsa-miR-6786-3p
- hsa-miR-6804-5p
- hsa-miR-6838-3p
- hsa-miR-6847-3p
- hsa-miR-875-3p
- hsa-miR-888-3p
- hsa-miR-93-5p
